# Retrobulbar Neuritis

Organism: Homo sapiens
Source: Harmonizome dataset DisGeNET Gene-Disease Associations
Set type: disease
Association: gene-disease associations curated from genetic association studies
Measurement: genetic association by data aggregation from genome-wide association and other genetic association studies

Genes (17):
C4A, CAPN1, CCR1, ERAP1, FAS, HLA-B, IL10, IL12A, IL23R, KLRC4, MEFV, NLRC4, NLRP3, NOD2, STAT4, TLR4, UBAC2

Link: https://www.disgenet.org/browser/0/1/0/C0085582
